# HP_GANGRENE

Organism: Homo sapiens
Source: MSigDB 2026.2.Hs, Human Phenotype Ontology

Gangrene. A serious and potentially life-threatening condition that arises when a considerable mass of body tissue dies (necrosis). [ISBN:9780781770873]

Members (46):
ABCC6, AGXT, BCOR, C4A, CAT, CCR1, CD28, CTLA4, ENPP1, ERAP1, FAS, FIP1L1, HLA-B, HLA-DPA1, HLA-DPB1, HLA-DRB1, IFNGR1, IL10, IL12A, IL12A-AS1, IL12B, IL23R, IRF2BP2, KIF11, KLRC4,
MEFV, MLX, NABP1, NPM1, NUMA1, P4HA2, PML, PRKAR1A, PROC, PROS1, PRTN3, PTPN22, RARA, STAT3, STAT4, STAT5B, TBL1XR1, TLR4, TNFRSF1B, UBAC2, ZBTB16

Exact source: HP:0100758
